# ARPP19

Organism: Homo sapiens
Source: miEAA, miRTarBase mature

microRNAs (181):
hsa-let-7b-5p, hsa-miR-1-3p, hsa-miR-100-5p, hsa-miR-105-5p, hsa-miR-10b-3p, hsa-miR-1178-5p, hsa-miR-1182, hsa-miR-1183, hsa-miR-1200, hsa-miR-1225-3p, hsa-miR-1238-3p, hsa-miR-1252-3p, hsa-miR-125b-2-3p, hsa-miR-127-5p, hsa-miR-1275, hsa-miR-1323, hsa-miR-1468-3p, hsa-miR-181a-2-3p, hsa-miR-1827, hsa-miR-1910-3p, hsa-miR-19a-3p, hsa-miR-19b-3p, hsa-miR-203a-3p, hsa-miR-205-3p, hsa-miR-206,
hsa-miR-218-5p, hsa-miR-2467-3p, hsa-miR-2682-5p, hsa-miR-26a-5p, hsa-miR-26b-5p, hsa-miR-28-3p, hsa-miR-30a-3p, hsa-miR-30a-5p, hsa-miR-30b-5p, hsa-miR-30c-5p, hsa-miR-30d-3p, hsa-miR-30d-5p, hsa-miR-30e-3p, hsa-miR-30e-5p, hsa-miR-3124-3p, hsa-miR-3173-3p, hsa-miR-3189-5p, hsa-miR-3190-3p, hsa-miR-3201, hsa-miR-320a-3p, hsa-miR-324-5p, hsa-miR-34b-5p, hsa-miR-3606-5p, hsa-miR-3612, hsa-miR-3616-3p,
hsa-miR-3622b-5p, hsa-miR-3659, hsa-miR-3662, hsa-miR-3678-3p, hsa-miR-374b-3p, hsa-miR-377-5p, hsa-miR-3911, hsa-miR-3922-5p, hsa-miR-3935, hsa-miR-3942-3p, hsa-miR-3976, hsa-miR-4252, hsa-miR-4253, hsa-miR-4257, hsa-miR-4323, hsa-miR-4324, hsa-miR-4328, hsa-miR-4428, hsa-miR-4457, hsa-miR-4477a, hsa-miR-4477b, hsa-miR-449b-3p, hsa-miR-449c-5p, hsa-miR-4501, hsa-miR-451a,
hsa-miR-4524a-5p, hsa-miR-4524b-5p, hsa-miR-4525, hsa-miR-455-3p, hsa-miR-4658, hsa-miR-4659a-3p, hsa-miR-4659b-3p, hsa-miR-4665-5p, hsa-miR-4695-5p, hsa-miR-4698, hsa-miR-4699-3p, hsa-miR-4717-5p, hsa-miR-4723-5p, hsa-miR-4740-3p, hsa-miR-4742-3p, hsa-miR-4753-5p, hsa-miR-4761-3p, hsa-miR-4786-3p, hsa-miR-4791, hsa-miR-487b-3p, hsa-miR-488-3p, hsa-miR-490-5p, hsa-miR-495-3p, hsa-miR-496, hsa-miR-5010-5p,
hsa-miR-507, hsa-miR-508-3p, hsa-miR-510-3p, hsa-miR-513b-3p, hsa-miR-515-5p, hsa-miR-5186, hsa-miR-519d-5p, hsa-miR-519e-5p, hsa-miR-544b, hsa-miR-548a-3p, hsa-miR-548aj-5p, hsa-miR-548ao-5p, hsa-miR-548ar-3p, hsa-miR-548aw, hsa-miR-548ax, hsa-miR-548az-3p, hsa-miR-548e-3p, hsa-miR-548f-3p, hsa-miR-548f-5p, hsa-miR-548g-5p, hsa-miR-548n, hsa-miR-548o-3p, hsa-miR-548x-5p, hsa-miR-557, hsa-miR-5582-3p,
hsa-miR-561-3p, hsa-miR-5681a, hsa-miR-5681b, hsa-miR-5688, hsa-miR-5695, hsa-miR-5698, hsa-miR-574-5p, hsa-miR-577, hsa-miR-606, hsa-miR-6086, hsa-miR-613, hsa-miR-6134, hsa-miR-625-5p, hsa-miR-630, hsa-miR-6499-3p, hsa-miR-650, hsa-miR-6501-3p, hsa-miR-651-3p, hsa-miR-6510-5p, hsa-miR-6511a-5p, hsa-miR-6516-5p, hsa-miR-665, hsa-miR-670-3p, hsa-miR-6730-5p, hsa-miR-6735-5p,
hsa-miR-6757-5p, hsa-miR-6758-5p, hsa-miR-6759-3p, hsa-miR-6790-5p, hsa-miR-6792-5p, hsa-miR-6807-5p, hsa-miR-6808-3p, hsa-miR-6808-5p, hsa-miR-6833-5p, hsa-miR-6840-3p, hsa-miR-6845-3p, hsa-miR-6856-5p, hsa-miR-6862-5p, hsa-miR-6870-5p, hsa-miR-6875-3p, hsa-miR-6891-5p, hsa-miR-6893-5p, hsa-miR-6895-3p, hsa-miR-7-1-3p, hsa-miR-7-2-3p, hsa-miR-708-3p, hsa-miR-7111-5p, hsa-miR-758-3p, hsa-miR-7843-3p, hsa-miR-7844-5p,
hsa-miR-7853-5p, hsa-miR-7854-3p, hsa-miR-7973, hsa-miR-802, hsa-miR-92a-3p, hsa-miR-940
